Organism: Homo sapiens
Source: miEAA, miRTarBase mature

microRNAs (4):
- hsa-miR-671-5p
- hsa-miR-335-5p
- hsa-miR-214-3p
- hsa-miR-92a-3p

microRNA set: POR
